Organism: Homo sapiens
Source: miEAA, NPInter mature

microRNAs (3):
hsa-miR-186-3p, hsa-miR-3167, hsa-miR-876-3p

microRNA set: COG8
